Organism: Homo sapiens
Source: DisGeNET, all sources
Class: Finding

Score 0.1 to 0.3 (18):
- ANK2 (ankyrin 2)
- CACNA1C (calcium voltage-gated channel subunit alpha1 C)
- CAPN3 (calpain 3)
- DSP (desmoplakin)
- DTNA (dystrobrevin alpha)
- KCNH2 (potassium voltage-gated channel subfamily H member 2)
- KCNQ1 (potassium voltage-gated channel subfamily Q member 1)
- LMNA (lamin A/C)
- MRE11 (MRE11 double strand break repair nuclease)
- MYH7 (myosin heavy chain 7)
- PKP2 (plakophilin 2)
- PPP2R1A (protein phosphatase 2 scaffold subunit Aalpha)
- RYR2 (ryanodine receptor 2)
- SCN1B (sodium voltage-gated channel beta subunit 1)
- SCN5A (sodium voltage-gated channel alpha subunit 5)
- SCN3B (sodium voltage-gated channel beta subunit 3)
- TRAF7 (TNF receptor associated factor 7)
- TANGO2 (transport and golgi organization 2 homolog)

Disease: Electrocardiogram change
UMLS: C0855329
